PMC3307061-onc2011301x21.xls-gene sets-Pece PKH Pos Vs Neg Down
Homo sapiens, Enrichr library Rummagene signatures

Study: PMC3307061
Set type: gene sets mined from supplementary tables of open-access papers
Resource: https://rummagene.com/

Labelled down (76):
- FBXO32 (F-box protein 32)
- PERP (p53 apoptosis effector related to PMP22)
- GALNT13 (polypeptide N-acetylgalactosaminyltransferase 13)
- CTTN (cortactin)
- KIF9 (kinesin family member 9)
- CENPU (centromere protein U)
- NFIB (nuclear factor I B)
- S100A2 (S100 calcium binding protein A2)
- STAP2 (signal transducing adaptor family member 2)
- F11R (F11 receptor)
- CDC42SE2 (CDC42 small effector 2)
- GPC6 (glypican 6)
- CSTB (cystatin B)
- PIGW (phosphatidylinositol glycan anchor biosynthesis class W)
- CNPPD1 (cyclin Pas1/PHO80 domain containing 1)
- TTC12 (tetratricopeptide repeat domain 12)
- SPINT2 (serine peptidase inhibitor, Kunitz type 2)
- EPS8L2 (EPS8 signaling adaptor L2)
- DDX24 (DEAD-box helicase 24)
- MRPL57 (mitochondrial ribosomal protein L57)
- PLAAT3 (phospholipase A and acyltransferase 3)
- EFNA4 (ephrin A4)
- SP100 (SP100 nuclear body protein)
- SIPA1L3 (signal induced proliferation associated 1 like 3)
- ZNF462 (zinc finger protein 462)
- MRPL33 (mitochondrial ribosomal protein L33)
- MET (MET proto-oncogene, receptor tyrosine kinase)
- GPR39 (G protein-coupled receptor 39)
- SLITRK6 (SLIT and NTRK like family member 6)
- FXYD3 (FXYD domain containing ion transport regulator 3)
- ABHD6 (abhydrolase domain containing 6, acylglycerol lipase)
- WFS1 (wolframin ER transmembrane glycoprotein)
- RACGAP1 (Rac GTPase activating protein 1)
- ARHGAP18 (Rho GTPase activating protein 18)
- ENAH (ENAH actin regulator)
- KRTCAP2 (keratinocyte associated protein 2)
- ARHGEF5 (Rho guanine nucleotide exchange factor 5)
- STMP1 (short transmembrane mitochondrial protein 1)
- EBP (EBP cholestenol delta-isomerase)
- SFI1 (SFI1 centrin binding protein)
- STBD1 (starch binding domain 1)
- RPS6KA1 (ribosomal protein S6 kinase A1)
- PRELID1 (PRELI domain containing 1)
- TP63 (tumor protein p63)
- RC3H2 (ring finger and CCCH-type domains 2)
- TUBA4A (tubulin alpha 4a)
- MARCKS (myristoylated alanine rich protein kinase C substrate)
- ROPN1B (rhophilin associated tail protein 1B)
- MT2A (metallothionein 2A)
- IL4R (interleukin 4 receptor)
- PGF (placental growth factor)
- TTF2 (transcription termination factor 2)
- ARHGAP21 (Rho GTPase activating protein 21)
- USP43 (ubiquitin specific peptidase 43)
- ABCA3 (ATP binding cassette subfamily A member 3)
- LAMB3 (laminin subunit beta 3)
- SLC25A29 (solute carrier family 25 member 29)
- IL17RD (interleukin 17 receptor D)
- PIM3 (Pim-3 proto-oncogene, serine/threonine kinase)
- DDX28 (DEAD-box helicase 28)
- DDR1 (discoidin domain receptor tyrosine kinase 1)
- TMED4 (transmembrane p24 trafficking protein 4)
- TEX9 (testis expressed 9)
- MRPL21 (mitochondrial ribosomal protein L21)
- MED18 (mediator complex subunit 18)
- NDP (norrin cystine knot growth factor NDP)
- LRATD2 (LRAT domain containing 2)
- GALNT6 (polypeptide N-acetylgalactosaminyltransferase 6)
- CRABP2 (cellular retinoic acid binding protein 2)
- ROPN1 (rhophilin associated tail protein 1)
- DOCK4 (dedicator of cytokinesis 4)
- TFR2 (transferrin receptor 2)
- MT1X (metallothionein 1X)
- TMEM79 (transmembrane protein 79)
- P3H2 (prolyl 3-hydroxylase 2)
- RPL38 (ribosomal protein L38)
